Organism: Caenorhabditis elegans
Source: WormBase phenotype annotations

Genes whose perturbation gives this phenotype (131):
- Y48G1A.8: (allele) WBPaper00037841
- rpl-24 (Large ribosomal subunit protein eL24): (RNAi) WBPaper00006425
- dct-5 (Protein dct-5): (RNAi) WBPaper00037983
- cri-3 (Conserved regulator of innate immunity protein 3): (RNAi) WBPaper00006425
- C39D10.7 (Chitin-binding type-2 domain-containing protein): (RNAi) WBPaper00006425
- appg-1 (Activated in Blocked Unfolded protein response;Cysteine rich repeat-containing domain protein): (RNAi) WBPaper00006425
- akt-1 (Serine/threonine-protein kinase akt-1): (RNAi) WBPaper00003173; (RNAi) WBPaper00005026; (RNAi) WBPaper00037983; 2 more
- F44D12.8 (PHD-type domain-containing protein): (RNAi) WBPaper00037983
- pqn-13 (Prion-like-(Q/N-rich)-domain-bearing protein): (RNAi) WBPaper00006425
- sod-3 (Superoxide dismutase): (RNAi) WBPaper00031688
- F59B1.2 (uncharacterized protein): (RNAi) WBPaper00037983
- E02C12.8 (DUF3987 domain-containing protein;Integrase): (RNAi) WBPaper00037983
- F35E12.10 (CUB-like domain-containing protein): (RNAi) WBPaper00037983
- sur-6 (Serine/threonine-protein phosphatase 2A regulatory subunit sur-6): (RNAi) WBPaper00032946
- daf-9 (3-ketosteroid oxygenase;Cytochrome P450): (allele) WBPaper00001035; (allele) WBPaper00005086; (allele) WBPaper00027611
- daf-4 (Cell surface receptor daf-4;Serine/threonine-protein kinase receptor;receptor protein serine/threonine kinase): (allele) WBPaper00000316; (allele) WBPaper00001819; (allele) WBPaper00001923; 3 more
- F35E12.9 (CUB-like domain-containing protein;CUB_2 domain-containing protein): (RNAi) WBPaper00037983
- rsa-1 (Serine/threonine-protein phosphatase 2A regulatory subunit rsa-1): (RNAi) WBPaper00032946
- scrm-6 (Phospholipid scramblase): (RNAi) WBPaper00006425
- sgt-1 (SGTA homodimerization domain-containing protein): (RNAi) WBPaper00006425
- hsp-90 (Heat shock protein 90): (allele) WBPaper00006431; (RNAi) WBPaper00006425; (RNAi) WBPaper00055030
- col-121 (Nematode cuticle collagen N-terminal domain-containing protein): (RNAi) WBPaper00024450
- scrm-1 (Phospholipid scramblase): (RNAi) WBPaper00006425
- daf-1 (Cell surface receptor daf-1): (allele) WBPaper00000504; (allele) WBPaper00001271; (allele) WBPaper00001923; 1 more
- C08A9.3 (SID1 transmembrane family member 1): (RNAi) WBPaper00031688
- ant-1.1 (ADP/ATP translocase): (RNAi) WBPaper00006425
- dct-14 (DAF-16/FOXO Controlled, germline Tumor affecting): (RNAi) WBPaper00037983
- let-298: (allele) WB:WBVar00604091
- daf-15 (Raptor N-terminal CASPase-like domain-containing protein): (allele) WBPaper00001035; (RNAi) WBPaper00024450
- eef-2 (Elongation factor 2): (RNAi) WBPaper00006425
- lap-1 (Leucine aminopeptidase 1): (RNAi) WBPaper00006425
- mars-1 (Methionine--tRNA ligase, cytoplasmic;tRNA-binding domain-containing protein): (allele) WB:WBVar00241749; (allele) WB:WBVar00241777; (allele) WB:WBVar00241865; 5 more
- srh-100 (Serpentine Receptor, class H): (RNAi) WBPaper00037983
- eak-3 (Enhancer of AKt-1 null): (allele) WB:WBVar00088936; (allele) WB:WBVar00088938; (allele) WB:WBVar00088944
- metl-13 (Methyltransferase domain-containing protein): (RNAi) WBPaper00006425
- edc-3 (DFDF domain-containing protein): (RNAi) WBPaper00006425
- ZK896.5 (CUB-like domain-containing protein): (RNAi) WBPaper00037983
- hsf-1 (Heat shock transcription factor hsf-1): (RNAi) WBPaper00006111
- pqn-74 (Chitin-binding type-2 domain-containing protein): (RNAi) WBPaper00006425
- snfc-5 (SWI/SNF Subunit INI1 DNA binding domain-containing protein): (RNAi) WBPaper00006425
- rps-3 (Small ribosomal subunit protein uS3): (RNAi) WBPaper00006425
- F47B8.3 (Glutaredoxin domain-containing protein): (RNAi) WBPaper00032946
- abu-8 (Activated in Blocked Unfolded protein response): (RNAi) WBPaper00006425
- F52E1.5 (Chondroitin proteoglycan 3): (RNAi) WBPaper00037983
- unc-31 (Calcium-dependent secretion activator): (allele) WB:WBVar00143006
- Y69H2.3 (Follistatin-like domain-containing protein;TIL domain-containing protein): (RNAi) WBPaper00006425
- dct-17 (CUB-like domain-containing protein): (RNAi) WBPaper00037983
- age-1 (Phosphatidylinositol 3-kinase age-1): (allele) WBPaper00002149; (allele) WBPaper00002514; (allele) WBPaper00038523
- lys-8 (LYSozyme): (RNAi) WBPaper00006425
- mir-353 (pre-microRNA mir-353): (RNAi) WBPaper00006425
- hsd-2 (3-beta hydroxysteroid dehydrogenase/isomerase domain-containing protein): (allele) WBPaper00061385
- pqn-71 (Prion-like-(Q/N-rich)-domain-bearing protein): (RNAi) WBPaper00006425
- tatn-1 (Tyrosine aminotransferase): (allele) WBPaper00044656
- cyp-35A3 (CYtochrome P450 family): (RNAi) WBPaper00037983
- daf-7: (allele) WBPaper00000316; (allele) WBPaper00002149; (allele) WBPaper00002589; 2 more
- W03G1.5 (PB1 domain-containing protein): (RNAi) WBPaper00006425
- C47E8.11 (uncharacterized protein): (RNAi) WBPaper00006425
- abu-6 (Activated in Blocked Unfolded protein response): (RNAi) WBPaper00006425
- ufm-1 (Ubiquitin-fold modifier 1): (RNAi) WBPaper00006425
- col-119 (Nematode cuticle collagen N-terminal domain-containing protein): (RNAi) WBPaper00006425
- abu-1 (Activated in Blocked Unfolded protein response): (RNAi) WBPaper00006425
- F30H5.3 (BPTI/Kunitz inhibitor domain-containing protein): (RNAi) WBPaper00006425
- daf-11 (Receptor-type guanylate cyclase daf-11;guanylate cyclase): (allele) WBPaper00000504; (allele) WBPaper00001923; (allele) WBPaper00028386; 1 more
- hpo-15 (Amine oxidase domain-containing protein): (RNAi) WBPaper00037983
- daf-14 (Smad-related protein daf-14): (allele) WBPaper00000502; (allele) WB:WBVar00242565
- mig-6 (Papilin): (RNAi) WBPaper00006425
- ptp-2 (Tyrosine-protein phosphatase non-receptor type ptp-2): (RNAi) WBPaper00027173
- unc-52 (Basement membrane proteoglycan;Basement membrane-specific heparan sulfate proteoglycan core protein;Ig-like domain-containing protein): (RNAi) WBPaper00006425
- abu-15 (Activated in Blocked Unfolded protein response): (RNAi) WBPaper00006425
- daf-5 (Ski protein homolog): (RNAi) WBPaper00006425
- kin-29 (Serine/threonine-protein kinase kin-29): (allele) WBPaper00005858
- fem-2 (Protein phosphatase fem-2): (RNAi) WBPaper00032946
- daf-28 (uncharacterized protein): (allele) WBPaper00001923
- daf-12 (Nuclear hormone receptor HR3;Nuclear hormone receptor family member daf-12): (allele) WBPaper00027611
- kel-8 (BACK domain-containing protein;BTB domain-containing protein;Kelch-like protein 8): (RNAi) WBPaper00006425
- pgph-2 (Phosphoglycolate phosphatase): (RNAi) WBPaper00037983
- aak-2 (5'-AMP-activated protein kinase catalytic subunit alpha-2): (RNAi) WBPaper00024886
- mks-6 (C2 domain-containing protein): (allele) WBPaper00031296
- atp-2 (ATP synthase subunit beta, mitochondrial): (RNAi) WBPaper00006425
- skr-9 (Skp1-related protein): (RNAi) WBPaper00037983
- F45D3.4 (uncharacterized protein): (RNAi) WBPaper00006425
- flp-18 (SVPGVLRF-amide 3): (allele) WBPaper00033064
- clc-1 (Claudin): (RNAi) WBPaper00037983
- ccb-1 (Guanylate kinase/L-type calcium channel beta subunit domain-containing protein): (RNAi) WBPaper00037983
- Y38C1AA.6 (RING-type domain-containing protein): (RNAi) WBPaper00006425
- sma-20: (allele) WBPaper00005858
- daf-8 (Smad protein daf-8): (allele) WBPaper00000316; (allele) WBPaper00001923; (allele) WBPaper00002149; 1 more
- F47B8.4 (Glutaredoxin domain-containing protein): (RNAi) WBPaper00032946
- let-277: (allele) WB:WBVar00088646
- tax-4 (Cyclic nucleotide-gated channel): (allele) WB:WBVar00145030
- daf-18 (Phosphatidylinositol 3,4,5-trisphosphate 3-phosphatase and dual-specificity protein phosphatase daf-18): (RNAi) WBPaper00032946
- daf-25: (allele) WBPaper00037841; (allele) WB:WBVar00317244
- akt-2 (Serine/threonine-protein kinase akt-2): (RNAi) WBPaper00003173; (RNAi) WBPaper00005026; (RNAi) WBPaper00003347; 1 more
- cdh-12 (Cadherin domain-containing protein): (allele) WB:WBVar00088936; (allele) WB:WBVar00088938; (allele) WB:WBVar00088944
- Y39B6A.1 (Histidine-rich glycoprotein-like): (RNAi) WBPaper00006425
- abu-7 (Activated in Blocked Unfolded protein response): (RNAi) WBPaper00006425
- D1007.20 (ncRNA): (RNAi) WBPaper00006425
- pptr-2 (Serine/threonine protein phosphatase 2A regulatory subunit): (RNAi) WBPaper00032946
- pgph-3 (Phosphoglycolate phosphatase): (RNAi) WBPaper00037983
- pptr-1 (Serine/threonine-protein phosphatase 2A regulatory subunit pptr-1): (RNAi) WBPaper00032946
- C10C5.4 (N-acyl-aliphatic-L-amino acid amidohydrolase): (RNAi) WBPaper00037983
- lbp-6 (Fatty acid-binding protein homolog 6): (RNAi) WBPaper00006425
- fath-1 (Fatty acid 2-hydroxylase): (RNAi) WBPaper00006425
- daf-16 (Forkhead box protein O): (RNAi) WBPaper00005025
- daf-2 (Insulin-like receptor subunit beta;Protein kinase domain-containing protein;receptor protein-tyrosine kinase): (allele) WBPaper00000214; (allele) WBPaper00000316; (allele) WBPaper00001923; 12 more
- col-19 (Cuticle collagen 19): (RNAi) WBPaper00006425
- T22D1.5 (EF-hand domain-containing protein): (RNAi) WBPaper00032946
- xpa-1 (XPA C-terminal domain-containing protein): (allele) WBPaper00031296
- daf-41 (Co-chaperone protein daf-41): (allele) WBPaper00046600
- cpr-1 (Gut-specific cysteine proteinase): (RNAi) WBPaper00037983
- sod-2 (Superoxide dismutase): (RNAi) WBPaper00031688
- abu-14 (Activated in Blocked Unfolded protein response): (RNAi) WBPaper00006425
- cut-6 (Cuticlin-6): (RNAi) WBPaper00006072
- aqp-2 (Aquaporin-9): (RNAi) WBPaper00006425
- lys-1 (Lysozyme-like protein 1): (RNAi) WBPaper00037983
- unc-84 (Nuclear migration and anchoring protein unc-84): (RNAi) WBPaper00037983
- rle-1 (Regulation of longevity by E3 ubiquitin-protein ligase): (allele) WBPaper00029081
- daf-19 (RFX-like transcription factor daf-19): (allele) WBPaper00000932; (allele) WBPaper00001923; (allele) WBPaper00003977; 1 more
- arf-1 (ADP-ribosylation factor 1-like 2): (RNAi) WBPaper00006425
- cpt-5 (Choline/carnitine acyltransferase domain-containing protein): (RNAi) WBPaper00006425
- brp-1 (uncharacterized protein): (RNAi) WBPaper00006425
- ctsa-1.2 (Serine carboxypeptidase ctsa-1.2): (RNAi) WBPaper00006425
- skr-8 (Skp1-related protein): (RNAi) WBPaper00037983
- pgph-1 (Phosphoglycolate phosphatase): (RNAi) WBPaper00037983
- C05D2.11 (ncRNA): (allele) WBPaper00000316
- pqn-2 (Prion-like-(Q/N-rich)-domain-bearing protein): (RNAi) WBPaper00006425
- ech-2 (Enoyl-CoA hydratase domain-containing protein 3, mitochondrial): (RNAi) WBPaper00006425
- swsn-1 (SANT domain-containing protein;SWI/SNF complex subunit SMARCC2;SWIRM-assoc_1 domain-containing protein): (RNAi) WBPaper00006425
- unc-43 (Calcium/calmodulin-dependent protein kinase II association-domain domain-containing protein;Calcium/calmodulin-dependent protein kinase type II): (allele) WB:WBVar00089553
- fat-1 (Omega-3 fatty acid desaturase fat-1): (RNAi) WBPaper00006425
- pdk-1 (3-phosphoinositide-dependent protein kinase 1): (allele) WBPaper00003568; (RNAi) WBPaper00003568

Phenotype: dauer constitutive
Formation of dauer larvae under conditions that do not favor dauer formation.
Identifier: WBPhenotype:0000012
Parent terms: is a dauer formation variant
